MP_ABNORMAL_MAST_CELL_PHYSIOLOGY
Mus musculus, MSigDB 2026.2.Mm, Mammalian Phenotype Ontology

any functional anomaly of the granulated cells found in most tissues and which contain large amounts of histamine and heparin in granules

Exact source: MP:0002423

Members (66):
Abcc1, Adora3, C3, Cblb, Ccr3, Cd300a, Cd300lf, Clnk, Cma1, Col17a1, Coro1a, Dusp1, Dusp2, Enpp3, Fcer1a, Fcer1g, Fcgr2b, Fcgr3, Gab2, Hrh4, Il2rg, Il4, Il5, Inpp5d, Kit,
Lat2, Lcn2, Lilrb4a, Ltb4r1, Ltb4r2, Mcpt4, Milr1, Mir142, Mitf, Mmp24, Mrgprb2, Ms4a2, Ndst2, Nf1, Nfatc2, Orai1, Orai2, Ormdl3, P2rx7, Padi2, Pak1, Pim1, Pip5k1b, Pla2g3, Pla2g4a,
Prss57, Ptgdr, Ptgds, Ptprc, Rab44, Rgs13, Rhoh, Sac3d1, Spred1, Stim1, Stx3, Stxbp2, Tacr1, Trib3, Vamp8, Was
